Organism: Homo sapiens
Source: Harmonizome dataset GO Molecular Function Annotations
Set type: molecular function
Association: gene-molecular function associations from curated gene annotations
Measurement: association by literature curation

Genes (14):
NUP107, NUP133, NUP153, NUP160, NUP214, NUP54, NUP58, NUP62, NXF1, RBM22, TPR, UPF3A, UPF3B, XPO1

Gene list: nucleocytoplasmic transporter activity
Enables the directed movement of substances between the nucleus and the cytoplasm of a cell. (Gene Ontology, GO_0005487)
Link: http://amigo.geneontology.org/amigo/term/GO:0005487
